Organism: Sus scrofa
Source: Gene Ontology annotations
Aspect: molecular function
Evidence codes: IEA electronic annotation

Genes annotated directly (1):
- CALML4 (calmodulin like 4): enables, IEA

Further genes annotated to more specific terms (1):
- LIMCH1 (LIM and calponin homology domains 1)

GO term: myosin head/neck binding
Binding to the head/neck region of a myosin heavy chain.
Identifier: GO:0032028
Parent terms: is a myosin heavy chain binding
Child terms with annotated genes: myosin II head/neck binding (1)
